# GO0060977 coronary vasculature morphogenesis

Organism: Mus musculus
Source: miEAA, miRWalk GO mature

microRNAs (4):
- mmu-let-7b-5p
- mmu-miR-181a-5p
- mmu-miR-340-5p
- mmu-miR-9-5p
